# FLUOROMETHOLONE

Organism: Homo sapiens
Source: Harmonizome dataset DGIdb Drug Targets 2026
Set type: drug
Association: protein-drug associations by data aggregation and curation
Measurement: association by data aggregation

A member of the class of glucocorticoids that is Delta(1)-progesterone substituted at positions 11beta and 17 by hydroxy groups, at position 6alpha by a methyl group and at position 9 by a fluoro group. Used for the treatment of corticosteroid-responsive inflammation of the palpebral and bulbar conjunctiva, cornea and anterior segment of the globe. (Chemical Entities of Biological Interest Ontology, CHEBI_31625)

Genes (3):
- PLA2G4A (phospholipase A2 group IVA)
- NR3C1 (nuclear receptor subfamily 3 group C member 1)
- AR (androgen receptor)

Link: https://dgidb.org/results?searchType=drug&searchTerms=FLUOROMETHOLONE
